Organism: Homo sapiens
Source: DISEASES (Jensen lab), knowledge channel; confidence from 1 to 5

Genes annotated directly: confidence 5, MedlinePlus | confidence 4, UniProtKB-KW (23):
ARSA, CLN3, CLN5, CLN6, CLN8, CTSD, DNAJC5, GBA1, GLB1, GM2A, GNPTAB, GNPTG, GRN, HEXA, HEXB, MCOLN1, MFSD8, NPC1, NPC2, PPT1, PSAP, SMPD1, SUMF1

Genes annotated directly: confidence 5, MedlinePlus (13):
- MBOAT7 (membrane bound acylglycerophosphatidylinositol O-acyltransferase MBOAT7)
- LIPA (lipase A, lysosomal acid type)
- ABHD5 (abhydrolase domain containing 5, lysophosphatidic acid acyltransferase)
- TM6SF2 (transmembrane 6 superfamily member 2)
- PNPLA3 (patatin like domain 3, 1-acylglycerol-3-phosphate O-acyltransferase)
- CYP27A1 (cytochrome P450 family 27 subfamily A member 1)
- NEU1 (neuraminidase 1)
- GALC (galactosylceramidase)
- ASAH1 (N-acylsphingosine amidohydrolase 1)
- TRIB1 (tribbles pseudokinase 1)
- APOC3 (apolipoprotein C3)
- GCKR (glucokinase regulator)
- GLA (galactosidase alpha)

Genes annotated directly: confidence 4, UniProtKB-KW (6):
- ARSB (arylsulfatase B)
- ATP13A2 (ATPase cation transporting 13A2)
- CLCN6 (Cl-/H+ antiporter 6)
- CTSF (cathepsin F)
- KCTD7 (potassium channel tetramerization domain containing 7)
- TPP1 (tripeptidyl peptidase 1)

Further genes annotated to more specific terms (3):
- STX3 (syntaxin 3)
- MYO5B (myosin VB)
- ALDH3A2 (aldehyde dehydrogenase 3 family member A2)

Term: lipid storage disease
A lysosomal storage disease that involves the accumulation of harmful amounts of lipids (fats) in some of the body's cells and tissues.
Identifier: DOID:9455
Synonyms: inborn lipid storage disorder; lipidoses; Lipidosis; lipoidosis; lipoid storage diseas; steatosis
Parent terms: is a lipid metabolism disorder; is a lysosomal storage disease
Child terms with annotated genes: Farber lipogranulomatosis (1); Chanarin-Dorfman syndrome (1); lysosomal acid lipase deficiency (1); mucolipidosis (6); Sjogren-Larsson syndrome (1); neuronal ceroid lipofuscinosis (14); sphingolipidosis (15); xanthomatosis (1); steatotic liver disease (6)
